Relations of Homo sapiens PARP3 in curated interaction databases, through Pathway Commons

PARP3 interacts with APP (BioGRID) [PMID 21832049]; DMWD (BioGRID) [PMID 33961781]; FOXM1 (BioGRID) [PMID 26040766]; GSK3B (BioGRID) [PMID 30442946]; H1-1 (BioGRID) [PMID 20064938]; H2BC21 (IntAct/BioGRID) [PMID 17353931]; H3C13 (IntAct/BioGRID) [PMID 17353931, 30021884]; H3C14 (IntAct/BioGRID) [PMID 17353931, 30021884]; H3C15 (IntAct/BioGRID) [PMID 17353931, 30021884]; HNF4A (BIND) [PMID 14988562]; MAX (BIND) [PMID 12808131]; MEOX2 (BioGRID) [PMID 32296183]; MTHFD2 (IntAct/BioGRID) [PMID 17353931]; MYC (BIND) [PMID 12808131]; PAK1 (BioGRID) [PMID 33961781]; PARP1 (BioGRID/HPRD) [PMID 12640039, 20064938]; RALGAPB (BioGRID) [PMID 33961781]; RPA3 (IntAct/BioGRID) [PMID 17353931]; TAF1 (BIND) [PMID 12808131]; TRIM25 (BioGRID) [PMID 29117863].